microRNA set: GO0007043 cell cell junction assembly
Species: Homo sapiens
Database: miEAA, miRWalk GO mature

microRNAs (29):
- hsa-let-7b-5p
- hsa-miR-1-3p
- hsa-miR-124-3p
- hsa-miR-125a-5p
- hsa-miR-132-3p
- hsa-miR-148b-3p
- hsa-miR-149-5p
- hsa-miR-155-5p
- hsa-miR-16-5p
- hsa-miR-17-5p
- hsa-miR-186-5p
- hsa-miR-18a-5p
- hsa-miR-194-5p
- hsa-miR-212-3p
- hsa-miR-221-3p
- hsa-miR-222-3p
- hsa-miR-25-3p
- hsa-miR-26b-5p
- hsa-miR-324-3p
- hsa-miR-335-5p
- hsa-miR-340-5p
- hsa-miR-374b-5p
- hsa-miR-484
- hsa-miR-615-3p
- hsa-miR-671-3p
- hsa-miR-7-5p
- hsa-miR-760
- hsa-miR-92a-3p
- hsa-miR-92b-3p
